# ferrichrome import into cell

Organism: Candida albicans SC5314
Source: Gene Ontology annotations
Aspect: biological process
Evidence codes: IEP expression pattern; IGI genetic interaction; IMP mutant phenotype

A process in which ferrichrome is transported into the cell by specific cell surface receptors. Ferrichromes are any of a group of growth-promoting Fe(III) chelates formed by various genera of microfungi. They are homodetic cyclic hexapeptides made up of a tripeptide of glycine (or other small neutral amino acids) and a tripeptide of an N'acyl-N4-hydroxy-L-ornithine.

Genes annotated directly (1):
- SIT1 (siderophore transporter): acts upstream of or within, IGI with SGD:S000005518, SGD:S000001039, SGD:S000000791, SGD:S000001032 PMID:12183576; IGI with CGD:CAL0003834, CGD:CAL0003776 PMID:12060662; IGI with SGD:S000005518, SGD:S000001032, SGD:S000004662, SGD:S000000791 PMID:11562378; IMP PMID:12183576; 3 more

Identifier: GO:0042928
Parent terms: is a ferric-hydroxamate import into cell; is a nitrogen compound transport
